PMC6466823 F4
Homo sapiens, Enrichr library PFOCR Pathways 2023

Study: PMC6466823
Set type: genes read from a pathway figure of a published paper
Resource: https://pfocr.wikipathways.org/

Genes (44):
- CTNND1 (catenin delta 1)
- FGF2 (fibroblast growth factor 2)
- CDC42 (cell division cycle 42)
- RAB21 (RAB21, member RAS oncogene family)
- LDHA (lactate dehydrogenase A)
- NDUFS2 (NADH:ubiquinone oxidoreductase core subunit S2)
- CTNNB1 (catenin beta 1)
- S100A11 (S100 calcium binding protein A11)
- GNG12 (G protein subunit gamma 12)
- MCAM (melanoma cell adhesion molecule)
- PTPN1 (protein tyrosine phosphatase non-receptor type 1)
- NPC2 (NPC intracellular cholesterol transporter 2)
- RAB14 (RAB14, member RAS oncogene family)
- GRN (granulin precursor)
- CANX (calnexin)
- GNB2 (G protein subunit beta 2)
- RELA (RELA proto-oncogene, NF-kB subunit)
- CD9 (CD9 molecule)
- GNB1 (G protein subunit beta 1)
- RAB28 (RAB28, member RAS oncogene family)
- ALCAM (activated leukocyte cell adhesion molecule)
- S100A11-PS
- PRKCA (protein kinase C alpha)
- METAP2 (methionyl aminopeptidase 2)
- PRKDC (protein kinase, DNA-activated, catalytic subunit)
- RHOA (ras homolog family member A)
- ANPEP (alanyl aminopeptidase, membrane)
- NOS3 (nitric oxide synthase 3)
- ENG (endoglin)
- RAB6B (RAB6B, member RAS oncogene family)
- DLST (dihydrolipoamide S-succinyltransferase)
- CKAP4 (cytoskeleton associated protein 4)
- RAC2 (Rac family small GTPase 2)
- MYOF (myoferlin)
- STOM (stomatin)
- CD44 (CD44 molecule (IN blood group))
- RAB11A (RAB11A, member RAS oncogene family)
- CD59 (CD59 molecule (CD59 blood group))
- CSTB (cystatin B)
- RAB10 (RAB10, member RAS oncogene family)
- CD59B
- LAMP2 (lysosome associated membrane protein 2)
- PTX3 (pentraxin 3)
- RAB18 (RAB18, member RAS oncogene family)
